Organism: Homo sapiens
Source: Harmonizome dataset TargetScan Predicted Nonconserved microRNA Targets
Set type: microRNA
Association: target gene-microRNA associations predicted using nonconserved miRNA seed sequences
Measurement: association by computational motif search

Genes (547):
CCR3 SLC22A16 MAPK7 MAPRE2 IMMP2L TRRAP DDI1 TRIM22 LIMS1 ALG6 DDX43 GPHRB GPN3 PRSS38 UBE2E3 CLIP1 AGT SNX31 PPP1R42 SCNN1B LOC400736 EIF4EBP2 RCN2 RAF1 SAXO6
CWC15 LTAP1 TRIM37 PRAMEF1 TTN PRAMEF14 DNAI2 HYCC1 PANX1 FLT4 RPP25 IL6R ZNF572 MBLAC1 P2RX6 MANF CAP1 DNPEP HLA-C TMEM65 KCNJ1 NINJ2 SLC25A43 IRAK3 CCL25
TTLL12 ZBED10P PTGS1 GUCD1 SLC33A1 PLEKHG6 ZNF397 LOXL3 PKNOX1 OAS1 CHMP5 PDGFC CYB5D2 MVB12B HLA-B PIRT TRAPPC6B MGP NBPF11 MEGF11 COMMD5 N4BP2L2 MARK1 PCSK6 UNKL
CANT1 KCND3 MRPL43 RNF41 UROS GOLGA1 MATCAP1 ZDHHC19 LAIR1 NAT14 MED26 NPSR1 C19orf84 FADS1 NEGR1 ZNF527 AMER3 BBS1 GCH1 YBX1 SLC27A3 METTL21A FCRL6 COQ7 PDK2
HGF PAG1 GAA CYB561D1 B3GNT6 CSTF2T CRTAP SLC75A1 SLAMF7 BTBD2 MAPK12 NLRC3 RUFY2 RNF208 MS4A1 RAB36 NPAP1 ETS2 WDHD1 CDK5RAP3 CLXN SCML4 ZSCAN1 TCP10L2 GJB4
LOC100132146 ZSCAN2 GPR15LG PSD IL36RN PATE3 POLE ZNF483 RNF26 PTK6 ALPI MAP4 ACAD9 PVR TMEM115 GPSM3 KLHL24 SAXO2 LGI3 PAPSS2 GNAO1 RIOK2 SLC35D3 WDR33 CCDC102A
DICER1 ARHGEF12 EFCC1 FBXO44 BIRC5 GATA5 MAB21L3 DNAJA4 ACADSB ELN PTPN18 SLC10A4 ADGRA1 HOXA13 ZNF263 KLHDC2 LINC02909 TDRD1 PAX5 RCAN2 HPS4 PLS1 MED24 EPS15 PNMA1
PDCD1 SAR1B ABCC3 TMEM135 CLEC1A RELT MRPL13 SLFNL1 DST ALPG POM121 SGSM1 CRLF1 MON1B POM121C RIDA PDYN KLHL18 PPM1B INSR KCNK7 NLRP5 ZFPM2 YIPF4 WWC2
TJP1 SPCS1 GNB5 KCTD12 PPP1R12B TDRD6 PLPP2 FGFR1 PIBF1 MTMR4 FBXL12 ADH7 STARD7 CRYGN ZNF34 GPR153 SLC44A5 GDPD5 RNASEL DHRSX RMDN1 CYRIB ESR1 TOMM34 LSMEM1
LDLRAD3 DFFB NUP43 DTD2 PROC FHDC1 BTN1A1 SMAD9 C11orf21 SOX18 PPARGC1A HOOK1 TMEM184A STX7 CNOT6 SIDT1 KLK6 TOE1 FUCA2 MICOS10 ARRDC1-AS1 DNAH12 CELF1 CLN6 MUS81
ZNF275 PDCD7 DRAM2 ADO TYW3 NR4A3 CASD1 BICC1 ERCC6 UQCC1 APMAP PHAF1 BOD1 KLHL14 SORBS1 SLC29A2 PAFAH1B2 PRMT2 PGCKA1 ALG1 LYRM4 TLCD5 KCNN1 FLT1 RBM17
SCML2 AQP2 ANKS3 GYPB EIF5B VAMP2 APOBEC3D AKAP6 SLC66A1LP GATA2 MBNL3 PRSS16 COLGALT1 SLC16A7 CACNG4 CNTFR ZNF740 GYPE KTI12 NSG2 GXYLT1 TMEM132B C5orf22 TRAF6 CCN3
PDHB CLIC4 IL24 SCNN1D CDHR2 MFHAS1 NSD2 LYG1 TBC1D16 RNF114 BTG4 SPTB DCSTAMP WHAMM ABCB8 CD86 SKP1 QDPR DMBT1 PLA2G4F MAPK14 FAH TCOF1 COPA CHRNA2
TMEM237 SULT4A1 RBFOX1 DNAH17 RPL28 SYT1 RGP1 CCDC144NL RAB29 DCLRE1C TBATA NCBP3 TRAF1 GPX6 PDE4C PPP1R9B ZNF473 HLA-A EIF4E AGTR1 KSR1 MEGF8 ZSWIM1 SYNM CTC1
TMEM267 CAPN14 VSTM4 ATPSCKMT P2RX7 ANKRD27 OCRL MAP7D3 ABTB3 SYN2 SIRPB2 DELE1 ISLR NRIP2 PAIP2B RNASEH2C SLC34A1 FGFR2 CD34 SMIM12 DPY19L3 ASIC2 SRGAP1 CTSF NKPD1
NCOA1 TMEM218 TSPAN15 XKR7 STARD3 ANKS1A CEP131 TBC1D8B PRTG ANK2 ALKBH1 MID1 NNT SOX30 AHCYL2 C10orf88 PPP2R2D GIP MRGPRF GRHL1 MFSD12 COMMD7 KIF5C ZNF222 ADGRL3
GALNS PFKL NPHS1 LRP4 HAPSTR1 SERINC5 IL12RB2 GINS4 PNPLA1 KIF3C CETN2 TAF8 GALNT18 GPER1 FCN1 PRKAB2 CLASP2 SLC7A7 ZHX1-C8orf76 CD81 UBFD1 C10orf90 RNF146 TIMP2 BCLAF3
REEP1 CDH13 BRIP1 TMIE DPPA4 ATP8B2 PEX5 LOC100506688 MMD2 CAMK1D CREB3L2 TTF2 RPP30 ISX IGSF11 OLFM4 ARL1 PAK4 TFR2 ARL16 ACTR5 NMT2 LCN8 LRRTM4 HNF4A
SMPD3 IMPA1 VPS13B GPX5 SUV39H1 RARA SP2 KRTAP1-1 CISD3 ZSWIM5 MELTF USP21 PRDM4 SLC26A2 KRT75 TCAF2 TPP1 LOC728392 OXTR BLTP2 TMEM255A CYBRD1 NEDD4 TTC24 PDE4DIP
TSHZ3 CEACAM1 USP49 RASA3 FAM149A SLC44A4 ARB2A RGPD1 PARD6G BET1 DLST GPAM NANP SLC26A1 ZNF576 LZTR1 SMG5 EP400 POLR2C LINC01565 LOC100287036 CZIB UBXN7 KCNC4 YRDC
LOC401052 ADM5 LRRC14 RPRD1A HPCAL4 SEPTIN3 PPDPF PKM KRTAP5-11 MCM2 LEMD1 TXNDC17 GRB10 SBNO1 CMTR1 S100A14 DGCR2 TERT SPEN FHIP2A ADAM30 FAM163A ILF3 DHRS3 DENND5A
KIAA1614 KCNN4 DNAJB7 PURB PDE10A SFXN1 SLC38A4 SLC37A1 L1TD1 MTMR2 RAD21 HOXD1 FAM89A RIPOR2 MECR KLHDC10 MRPL4 SNAPC5 TSPAN14 NRG1 PDXK NAGK

Set: hsa-miR-764
microRNA 764. microRNAs (miRNAs) are short (20-24 nt) non-coding RNAs that are involved in post-transcriptional regulation of gene expression in multicellular organisms by affecting both the stability and translation of mRNAs. miRNAs are transcribed by RNA polymerase II as part of capped and polyadenylated primary transcripts (pri-miRNAs) that can be either protein-coding or non-coding. The primary transcript is cleaved by the Drosha ribonuclease III enzyme to produce an approximately 70-nt stem-loop precursor miRNA (pre-miRNA), which is further cleaved by the cytoplasmic Dicer ribonuclease to generate the mature miRNA and antisense miRNA star (miRNA*) products. The mature miRNA is incorporated into a RNA-induced silencing complex (RISC), which recognizes target mRNAs through imperfect base pairing with the miRNA and most commonly results in translational inhibition or destabilization of the target mRNA. The RefSeq represents the predicted microRNA stem-loop. [provided by RefSeq, Sep 2009] (NCBI Entrez Gene Database, 100313838)
Link: http://www.targetscan.org/cgi-bin/targetscan/vert_70/targetscan.cgi?mirg=hsa-miR-764
